postsynaptic early endosome
Homo sapiens, SynGO expert annotations, shown on human orthologs

Identifier: GO:0098842
Parent terms: under postsynaptic endosome
Child terms with annotated genes: postsynaptic early endosome membrane (1)

Genes annotated directly (4):
- EEA1 (early endosome antigen 1): (Cultured neurons, Antibody, Confocal, IP + WB/MSMS) PMID 17113235; (Cultured neurons, Antibody, Confocal) PMID 34564930
- VPS26B (VPS26 retromer complex component B): (Cultured neurons, Over-expression, Antibody, Confocal, Electron Microscopy) PMID 34965419
- SNX27 (sorting nexin 27): (Cultured neurons, Antibody, Confocal) PMID 24458027
- SNX6 (sorting nexin 6): (Cultured neurons, Antibody, Confocal) PMID 28134614

Further genes annotated to more specific terms (1):
- GRIPAP1 (GRIP1 associated protein 1)
